Compound: K-252A(Epi)
Species: Homo sapiens
Database: Probes & Drugs

Targets (14):
- KDR (kinase insert domain receptor): biochemical pActivity 7.72
- MYLK (myosin light chain kinase): biochemical pActivity 7.6
- NTRK1 (neurotrophic receptor tyrosine kinase 1): biochemical pActivity 8.92; cellular pActivity 8.3
- PRKCA (protein kinase C alpha): biochemical pActivity 6.94
- PRKCB (protein kinase C beta): biochemical pActivity 6.94
- PRKCD (protein kinase C delta): biochemical pActivity 6.94
- PRKCE (protein kinase C epsilon): biochemical pActivity 6.94
- PRKCG (protein kinase C gamma): biochemical pActivity 6.94
- PRKCH (protein kinase C eta): biochemical pActivity 6.94
- PRKCI (protein kinase C iota): biochemical pActivity 6.94
- PRKCQ (protein kinase C theta): biochemical pActivity 6.94
- PRKCZ (protein kinase C zeta): biochemical pActivity 6.94
- PRKD1 (protein kinase D1): biochemical pActivity 6.94
- PRKD3 (protein kinase D3): biochemical pActivity 6.94
